Organism: Homo sapiens
Source: Enrichr library Rummagene kinases
Set type: gene sets mined from supplementary tables of open-access papers
Resource: https://rummagene.com/

Genes (23):
- WDR81 (WD repeat domain 81)
- GDI2 (GDP dissociation inhibitor 2)
- TMEM41B (transmembrane protein 41B)
- SLC33A1 (solute carrier family 33 member 1)
- LUC7L2 (LUC7 like 2, pre-mRNA splicing factor)
- CTSV (cathepsin V)
- ALG5 (ALG5 dolichyl-phosphate beta-glucosyltransferase)
- SCAF4 (SR-related CTD associated factor 4)
- ACE2 (angiotensin converting enzyme 2)
- DNM2 (dynamin 2)
- SNX27 (sorting nexin 27)
- VPS35 (VPS35 retromer complex component)
- RNH1 (ribonuclease/angiogenin inhibitor 1)
- CCZ1B (CCZ1B vacuolar protein trafficking and biogenesis associated)
- SLC30A1 (solute carrier family 30 member 1)
- CCZ1 (CCZ1 vacuolar protein trafficking and biogenesis associated)
- WDR91 (WD repeat domain 91)
- SELENOI (selenoprotein I)
- RAB7A (RAB7A, member RAS oncogene family)
- ARVCF (ARVCF delta catenin family member)
- VAC14 (VAC14 component of PIKFYVE complex)
- CTSL (cathepsin L)
- LYSET (lysosomal enzyme trafficking factor)

Set: PMC8792531-13073 2022 1013 MOESM9 ESM.xlsx-5 Grodzki HEK SARS unique-Common EPHA3
Study: PMC8792531
